Set: attrition
Species: Homo sapiens
Database: Harmonizome dataset GeneRIF Biological Term Annotations
Set type: biological term
Association: gene-biological term associations from literature-supported statements describing functions of genes
Measurement: association by literature curation

Genes (13):
BCL2L11, CD8A, CDKN2A, DRD2, GSTM1, HFE, LMNA, NOX4, PDCD1, PER2, TERC, TERT, WRN
